Organism: Mus musculus
Source: MSigDB 2026.2.Mm, Reactome pathways

Members (38):
- Rps27a (ribosomal protein S27A)
- Uba52 (ubiquitin A-52 residue ribosomal protein fusion product 1)
- Uba52rt (ubiquitin A-52 residue ribosomal protein fusion product 1, retrotransposed)
- Psmc6 (proteasome (prosome, macropain) 26S subunit, ATPase, 6)
- Psma4 (proteasome subunit alpha 4)
- Psma6 (proteasome subunit alpha 6)
- Psmc3 (proteasome (prosome, macropain) 26S subunit, ATPase 3)
- Ubc (ubiquitin C)
- Psmd1 (proteasome (prosome, macropain) 26S subunit, non-ATPase, 1)
- Psmd11 (proteasome (prosome, macropain) 26S subunit, non-ATPase, 11)
- Psmc1 (protease (prosome, macropain) 26S subunit, ATPase 1)
- Psma2 (proteasome subunit alpha 2)
- Cdk4 (cyclin dependent kinase 4)
- Psmd7 (proteasome (prosome, macropain) 26S subunit, non-ATPase, 7)
- Psmc5 (protease (prosome, macropain) 26S subunit, ATPase 5)
- Psma5 (proteasome subunit alpha 5)
- Ccnd1 (cyclin D1)
- Psmb3 (proteasome (prosome, macropain) subunit, beta type 3)
- Psmd13 (proteasome (prosome, macropain) 26S subunit, non-ATPase, 13)
- Psmb2 (proteasome (prosome, macropain) subunit, beta type 2)
- Psmb7 (proteasome (prosome, macropain) subunit, beta type 7)
- Psmc2 (proteasome (prosome, macropain) 26S subunit, ATPase 2)
- Psmb1 (proteasome (prosome, macropain) subunit, beta type 1)
- Psmd14 (proteasome (prosome, macropain) 26S subunit, non-ATPase, 14)
- Adrm1 (adhesion regulating molecule 1 26S proteasome ubiquitin receptor)
- Psmb4 (proteasome (prosome, macropain) subunit, beta type 4)
- Psma3 (proteasome subunit alpha 3)
- Psmd12 (proteasome (prosome, macropain) 26S subunit, non-ATPase, 12)
- Psmc4 (proteasome (prosome, macropain) 26S subunit, ATPase, 4)
- Psmd2 (proteasome (prosome, macropain) 26S subunit, non-ATPase, 2)
- Psmb6 (proteasome (prosome, macropain) subunit, beta type 6)
- Psmd3 (proteasome (prosome, macropain) 26S subunit, non-ATPase, 3)
- Psma1 (proteasome subunit alpha 1)
- Ubb (ubiquitin B)
- Psmd6 (proteasome (prosome, macropain) 26S subunit, non-ATPase, 6)
- Psmd8 (proteasome (prosome, macropain) 26S subunit, non-ATPase, 8)
- Psma7 (proteasome subunit alpha 7)
- Psmb5 (proteasome (prosome, macropain) subunit, beta type 5)

Gene list: REACTOME_UBIQUITIN_DEPENDENT_DEGRADATION_OF_CYCLIN_D
Ubiquitin-dependent degradation of Cyclin D
Exact source: R-MMU-75815
